Organism: Homo sapiens
Source: miEAA, NPInter mature

microRNAs (30):
hsa-miR-103a-2-5p, hsa-miR-107, hsa-miR-10a-3p, hsa-miR-1226-3p, hsa-miR-1245a, hsa-miR-15a-3p, hsa-miR-15b-3p, hsa-miR-16-1-3p, hsa-miR-186-3p, hsa-miR-195-3p, hsa-miR-214-3p, hsa-miR-26a-1-3p, hsa-miR-26a-2-3p, hsa-miR-3119, hsa-miR-3120-3p, hsa-miR-3133, hsa-miR-3163, hsa-miR-424-3p, hsa-miR-4261, hsa-miR-4282, hsa-miR-4291, hsa-miR-4310, hsa-miR-494-3p, hsa-miR-497-3p, hsa-miR-503-5p,
hsa-miR-590-3p, hsa-miR-646, hsa-miR-664a-3p, hsa-miR-761, hsa-miR-922

microRNA set: GLUD2
